Gene list: cardiomyopathy
Organism: Homo sapiens
Source: Enrichr library OMIM Expanded
Set type: genes associated with a disease
Resource: http://www.omim.org/downloads

Genes (117):
- TNNC1 (troponin C1, slow skeletal and cardiac type)
- PTPN13 (protein tyrosine phosphatase non-receptor type 13)
- AXIN2 (axin 2)
- CSNK2A1 (casein kinase 2 alpha 1)
- PSEN2 (presenilin 2)
- CMD1Q (cardiomyopathy, dilated 1Q (autosomal dominant))
- CREBBP (CREB binding lysine acetyltransferase)
- AHR (aryl hydrocarbon receptor)
- PSEN1 (presenilin 1)
- ADORA2A (adenosine A2a receptor)
- JAK2 (Janus kinase 2)
- COX15 (cytochrome c oxidase assembly factor COX15)
- ARNT (aryl hydrocarbon receptor nuclear translocator)
- PRKACA (protein kinase cAMP-activated catalytic subunit alpha)
- RGS18 (regulator of G protein signaling 18)
- THRA (thyroid hormone receptor alpha)
- PLAG1 (PLAG1 zinc finger)
- SMAD1 (SMAD family member 1)
- PTPRK (protein tyrosine phosphatase receptor type K)
- GIPC1 (GIPC PDZ domain containing family member 1)
- ARHGEF4 (Rho guanine nucleotide exchange factor 4)
- GNAS (GNAS complex locus)
- PPARA (peroxisome proliferator activated receptor alpha)
- CCND1 (cyclin D1)
- AKAP13 (A-kinase anchoring protein 13)
- FOS (Fos proto-oncogene, AP-1 transcription factor subunit)
- RCM2 (cardiomyopathy, familial restrictive, 2)
- LHCGR (luteinizing hormone/choriogonadotropin receptor)
- NCOR2 (nuclear receptor corepressor 2)
- DSP (desmoplakin)
- VIPR1 (vasoactive intestinal peptide receptor 1)
- PLN (phospholamban)
- CMD1H (cardiomyopathy, dilated 1H (autosomal dominant))
- MYLK2 (myosin light chain kinase 2)
- FKTN (fukutin)
- CAV1 (caveolin 1)
- LDB3 (LIM domain binding 3)
- ADCY2 (adenylate cyclase 2)
- RELA (RELA proto-oncogene, NF-kB subunit)
- LHB (luteinizing hormone subunit beta)
- POU2F1 (POU class 2 homeobox 1)
- STAT3 (signal transducer and activator of transcription 3)
- PTGIR (prostaglandin I2 receptor)
- HNF4A (hepatocyte nuclear factor 4 alpha)
- NHERF1 (NHERF family PDZ scaffold protein 1)
- TNNI3 (troponin I3, cardiac type)
- TMPO (thymopoietin)
- IGF1R (insulin like growth factor 1 receptor)
- AIP (AHR interacting HSP90 co-chaperone)
- MYO6 (myosin VI)
- TNNT2 (troponin T2, cardiac type)
- CEBPA (CCAAT enhancer binding protein alpha)
- CGA (glycoprotein hormones, alpha polypeptide)
- CDX2 (caudal type homeobox 2)
- JAK1 (Janus kinase 1)
- NFKB1 (nuclear factor kappa B subunit 1)
- MYL2 (myosin light chain 2)
- SCN5A (sodium voltage-gated channel alpha subunit 5)
- CRHR1 (corticotropin releasing hormone receptor 1)
- BUB1 (BUB1 mitotic checkpoint serine/threonine kinase)
- MYBPC3 (myosin binding protein C3)
- TTN (titin)
- MEN1 (menin 1)
- HMGA2 (high mobility group AT-hook 2)
- TAFAZZIN (tafazzin, phospholipid-lysophospholipid transacylase)
- FUS (FUS DNA/RNA binding protein)
- CAV3 (caveolin 3)
- MYH6 (myosin heavy chain 6)
- DRD1 (dopamine receptor D1)
- CXCR2 (C-X-C motif chemokine receptor 2)
- KPNA2 (karyopherin subunit alpha 2)
- CMD1B (cardiomyopathy, dilated 1B (autosomal dominant))
- ADRB2 (adrenoceptor beta 2)
- DMD (dystrophin)
- HNF1B (HNF1 homeobox B)
- DRD2 (dopamine receptor D2)
- TPM1 (tropomyosin 1)
- LMNA (lamin A/C)
- CTBP1 (C-terminal binding protein 1)
- HSP90AA1 (heat shock protein 90 alpha family class A member 1)
- IQGAP1 (IQ motif containing GTPase activating protein 1)
- TSHR (thyroid stimulating hormone receptor)
- HDAC2 (histone deacetylase 2)
- NR2F1 (nuclear receptor subfamily 2 group F member 1)
- GNAI2 (G protein subunit alpha i2)
- VCL (vinculin)
- PTK2 (protein tyrosine kinase 2)
- OPRD1 (opioid receptor delta 1)
- ACTN2 (actinin alpha 2)
- TCAP (titin-cap)
- APC (APC regulator of Wnt signaling pathway)
- PPP2CA (protein phosphatase 2 catalytic subunit alpha)
- HNF1A (HNF1 homeobox A)
- MYH7 (myosin heavy chain 7)
- PIK3R1 (phosphoinositide-3-kinase regulatory subunit 1)
- CMD1F
- PRKAG2 (protein kinase AMP-activated non-catalytic subunit gamma 2)
- CTNNB1 (catenin beta 1)
- CDK1 (cyclin dependent kinase 1)
- CSNK2A2 (casein kinase 2 alpha 2)
- CREB1 (cAMP responsive element binding protein 1)
- TFAP2A (transcription factor AP-2 alpha)
- PTPRU (protein tyrosine phosphatase receptor type U)
- CSRP3 (cysteine and glycine rich protein 3)
- ADCY1 (adenylate cyclase 1)
- GTF2B (general transcription factor IIB)
- ADCY5 (adenylate cyclase 5)
- ACTC1 (actin alpha cardiac muscle 1)
- EYA4 (EYA transcriptional coactivator and phosphatase 4)
- CMD1K (cardiomyopathy, dilated 1K (autosomal dominant))
- TSHB (thyroid stimulating hormone subunit beta)
- EGFR (epidermal growth factor receptor)
- SGCD (sarcoglycan delta)
- EP300 (EP300 lysine acetyltransferase)
- DES (desmin)
- MYL3 (myosin light chain 3)
- GNAQ (G protein subunit alpha q)
